# abnormality of corneal size

Organism: Homo sapiens
Source: Harmonizome dataset HPO Gene-Disease Associations
Set type: phenotype
Association: gene-phenotype associations by mapping disease genes to disease phenotypes
Measurement: association by data aggregation

Any abnormality of the size or morphology of the cornea. (Human Phenotype Ontology, HP_0001120)

Genes (117):
- POMK (protein O-mannose kinase)
- FKTN (fukutin)
- CHRDL1 (chordin like 1)
- TCTN2 (tectonic family member 2)
- RBP4 (retinol binding protein 4)
- SETBP1 (SET binding protein 1)
- GNPTAB (N-acetylglucosamine-1-phosphate transferase subunits alpha and beta)
- TFAP2A (transcription factor AP-2 alpha)
- FGD1 (FYVE, RhoGEF and PH domain containing 1)
- LMX1B (LIM homeobox transcription factor 1 beta)
- GTF2IRD1 (GTF2I repeat domain containing 1)
- FGF3 (fibroblast growth factor 3)
- B3GALNT2 (beta-1,3-N-acetylgalactosaminyltransferase 2)
- TINF2 (TERF1 interacting nuclear factor 2)
- MIR184 (microRNA 184)
- ANK1 (ankyrin 1)
- PRDM5 (PR/SET domain 5)
- SMC3 (structural maintenance of chromosomes 3)
- TMEM231 (transmembrane protein 231)
- ADAMTS18 (ADAM metallopeptidase with thrombospondin type 1 motif 18)
- POMT1 (protein O-mannosyltransferase 1)
- SLC16A12 (solute carrier family 16 member 12)
- RXYLT1 (ribitol xylosyltransferase 1)
- CEP290 (centrosomal protein 290)
- PLOD1 (procollagen-lysine,2-oxoglutarate 5-dioxygenase 1)
- CRYBB2 (crystallin beta B2)
- NAA10 (N-alpha-acetyltransferase 10, NatA catalytic subunit)
- RAD21 (RAD21 cohesin complex component)
- KMT2D (lysine methyltransferase 2D)
- HDAC9 (histone deacetylase 9)
- HSPG2 (heparan sulfate proteoglycan 2)
- SC5D (sterol-C5-desaturase)
- ACTB (actin beta)
- SALL4 (spalt like transcription factor 4)
- FAM111A (FAM111 trypsin like peptidase A)
- LTBP2 (latent transforming growth factor beta binding protein 2)
- RPGRIP1 (RPGR interacting protein 1)
- TMEM67 (transmembrane protein 67)
- CRPPA (CDP-L-ribitol pyrophosphorylase A)
- PRSS56 (serine protease 56)
- POMGNT2 (protein O-linked mannose N-acetylglucosaminyltransferase 2 (beta 1,4-))
- GJA8 (gap junction protein alpha 8)
- RPGRIP1L (RPGRIP1 like)
- MAF (MAF bZIP transcription factor)
- ERCC6 (ERCC excision repair 6, chromatin remodeling factor)
- PAX6 (paired box 6)
- NHS (NHS actin remodeling regulator)
- BEST1 (bestrophin 1)
- LETM1 (leucine zipper and EF-hand containing transmembrane protein 1)
- RAB23 (RAB23, member RAS oncogene family)
- CHST14 (carbohydrate sulfotransferase 14)
- B9D1 (B9 domain containing 1)
- NSD2 (nuclear receptor binding SET domain protein 2)
- CRYBB1 (crystallin beta B1)
- RFC2 (replication factor C subunit 2)
- HMGB3 (high mobility group box 3)
- CLIP2 (CAP-Gly domain containing linker protein 2)
- NELFA (negative elongation factor complex member A)
- PITX2 (paired like homeodomain 2)
- WNT3 (Wnt family member 3)
- HDAC8 (histone deacetylase 8)
- SMC1A (structural maintenance of chromosomes 1A)
- FLII (FLII actin remodeling protein)
- ELN (elastin)
- CYP1B1 (cytochrome P450 family 1 subfamily B member 1)
- WDPCP (WD repeat containing planar cell polarity effector)
- FANCB (FA complementation group B)
- TBC1D20 (TBC1 domain family member 20)
- CTDP1 (CTD phosphatase 1)
- HMX1 (H6 family homeobox 1)
- COL11A1 (collagen type XI alpha 1 chain)
- RAI1 (retinoic acid induced 1)
- GJA1 (gap junction protein alpha 1)
- BCOR (BCL6 corepressor)
- FKRP (fukutin related protein)
- KIFBP (kinesin family binding protein)
- LIMK1 (LIM domain kinase 1)
- CRYAA (crystallin alpha A)
- KDM6A (lysine demethylase 6A)
- TMEM216 (transmembrane protein 216)
- JAG1 (jagged canonical Notch ligand 1)
- FOXC1 (forkhead box C1)
- BMP4 (bone morphogenetic protein 4)
- B9D2 (B9 domain containing 2)
- EBP (EBP cholestenol delta-isomerase)
- GTF2I (general transcription factor IIi)
- TENM3 (teneurin transmembrane protein 3)
- MKS1 (MKS transition zone complex subunit 1)
- RECQL4 (RecQ like helicase 4)
- RAB3GAP2 (RAB3 GTPase activating non-catalytic protein subunit 2)
- GORAB (golgin, RAB6 interacting)
- CRYGD (crystallin gamma D)
- B3GNT1
- ATOH7 (atonal bHLH transcription factor 7)
- POMGNT1 (protein O-linked mannose N-acetylglucosaminyltransferase 1 (beta 1,2-))
- TBX15 (T-box transcription factor 15)
- UBE3B (ubiquitin protein ligase E3B)
- TGFB2 (transforming growth factor beta 2)
- BAZ1B (bromodomain adjacent to zinc finger domain 1B)
- NIPBL (NIPBL cohesin loading factor)
- RAB18 (RAB18, member RAS oncogene family)
- TBX22 (T-box transcription factor 22)
- POMT2 (protein O-mannosyltransferase 2)
- CRYBA4 (crystallin beta A4)
- CRYGC (crystallin gamma C)
- FOXL2 (forkhead box L2)
- LARGE1 (LARGE xylosyl- and glucuronyltransferase 1)
- COL4A1 (collagen type IV alpha 1 chain)
- CC2D2A (coiled-coil and C2 domain containing 2A)
- RAB3GAP1 (RAB3 GTPase activating protein catalytic subunit 1)
- OTX2 (orthodenticle homeobox 2)
- PXDN (peroxidasin)
- B3GLCT (beta 3-glucosyltransferase)
- PYCR1 (pyrroline-5-carboxylate reductase 1)
- ACTG1 (actin gamma 1)
- TBL2 (transducin beta like 2)
- PIK3R1 (phosphoinositide-3-kinase regulatory subunit 1)

Link: http://compbio.charite.de/hpoweb/showterm?id=HP:0001120
